microRNA set: Archosauria
Species: Gallus gallus
Database: miEAA, MirGeneDB node locus precursor

microRNAs (1):
gga-mir-1641
